Organism: Homo sapiens
Source: Enrichr library Enrichr Users Contributed Lists 2020
Set type: gene lists contributed by users
Resource: https://maayanlab.cloud/Enrichr

Genes (39):
- ABCE1 (ATP binding cassette subfamily E member 1)
- AGPAT5 (1-acylglycerol-3-phosphate O-acyltransferase 5)
- ATP10A (ATPase phospholipid transporting 10A (putative))
- CDK1 (cyclin dependent kinase 1)
- CHORDC1 (cysteine and histidine rich domain containing 1)
- CYTL1 (cytokine like 1)
- DUSP10 (dual specificity phosphatase 10)
- ERRFI1 (ERBB receptor feedback inhibitor 1)
- ESAM (endothelial cell adhesion molecule)
- EXOC4 (exocyst complex component 4)
- FOXN3 (forkhead box N3)
- GBE1 (1,4-alpha-glucan branching enzyme 1)
- HACE1 (HECT domain and ankyrin repeat containing E3 ubiquitin protein ligase 1)
- KLHL2 (kelch like family member 2)
- LYAR (Ly1 antibody reactive)
- MB21D2 (Mab-21 domain containing 2)
- MEF2A (myocyte enhancer factor 2A)
- NCK2 (NCK adaptor protein 2)
- NRGN (neurogranin)
- PJA1 (praja ring finger ubiquitin ligase 1)
- PUM2 (pumilio RNA binding family member 2)
- RALGDS (ral guanine nucleotide dissociation stimulator)
- RAP2B (RAP2B, member of RAS oncogene family)
- RHOBTB1 (Rho related BTB domain containing 1)
- RUNX2 (RUNX family transcription factor 2)
- SLC15A4 (solute carrier family 15 member 4)
- SMARCAL1 (SNF2 related chromatin remodeling annealing helicase 1)
- SRD5A1 (steroid 5 alpha-reductase 1)
- ST8SIA4 (ST8 alpha-N-acetyl-neuraminide alpha-2,8-sialyltransferase 4)
- STAP1 (signal transducing adaptor family member 1)
- TAF1A (TATA-box binding protein associated factor, RNA polymerase I subunit A)
- TCF7L2 (transcription factor 7 like 2)
- TMEM128 (transmembrane protein 128)
- TMEM185B (transmembrane protein 185B)
- TMEM192 (transmembrane protein 192)
- TMEM33 (transmembrane protein 33)
- UBLCP1 (ubiquitin like domain containing CTD phosphatase 1)
- WWC2 (WW and C2 domain containing 2)
- ZNF880 (zinc finger protein 880)

Gene list: Genes in anticipated Valleys
